positive regulation of acetylcholine biosynthetic process
Mus musculus, Gene Ontology annotations

Any process that activates or increases the frequency, rate or extent of acetylcholine biosynthetic process.

Identifier: GO:1905923
Synonyms: positive regulation of acetylcholine anabolism; positive regulation of acetylcholine biosynthesis; positive regulation of acetylcholine formation; positive regulation of acetylcholine synthesis; up regulation of acetylcholine anabolism; up regulation of acetylcholine biosynthesis
Parent terms: is a positive regulation of biosynthetic process; is a positive regulation of acetylcholine metabolic process; is a regulation of acetylcholine biosynthetic process
Regulates: positively regulates acetylcholine biosynthetic process
Aspect: biological process
Evidence codes: ISO sequence orthology

Genes annotated directly (1):
- Pebp1 (phosphatidylethanolamine binding protein 1): involved in, ISO
